# Hemangiosarcoma

Organism: Homo sapiens
Source: miEAA, MNDR precursor

microRNAs (36):
hsa-mir-1180, hsa-mir-1184-1, hsa-mir-1236, hsa-mir-124-2, hsa-mir-124-3, hsa-mir-1247, hsa-mir-1287, hsa-mir-151a, hsa-mir-17, hsa-mir-18a, hsa-mir-1972-1, hsa-mir-19a, hsa-mir-19b-1, hsa-mir-203a, hsa-mir-20a, hsa-mir-371a, hsa-mir-451a, hsa-mir-486-1, hsa-mir-509-1, hsa-mir-511, hsa-mir-545, hsa-mir-582, hsa-mir-589, hsa-mir-600, hsa-mir-611,
hsa-mir-619, hsa-mir-627, hsa-mir-635, hsa-mir-641, hsa-mir-654, hsa-mir-662, hsa-mir-663a, hsa-mir-664a, hsa-mir-769, hsa-mir-92a-1, hsa-mir-935
